Recombinational Repair (GO:0000725)
Homo sapiens, Enrichr library GO Biological Process 2026

Set type: genes annotated to a Gene Ontology biological process
Resource: http://www.geneontology.org/

Genes (106):
ANKLE1, AP5S1, AP5Z1, ASTE1, ATM, AUNIP, BLM, BRCA1, BRCA2, BRD9, CHD4, EID3, EPC1, ERCC4, ERCC5, EXD2, FAN1, FBH1, FEN1, GEN1, HELLS, HELQ, HTATSF1, HUS1, HUS1B,
INIP, INO80, INTS3, KAT5, KDM4D, LIG3, MBTD1, MCM8, MCM9, MEIOB, MMS22L, MORF4L1, MRE11, NABP1, NABP2, NBN, NSMCE1, NSMCE2, NSMCE3, NSMCE4A, NUCKS1, PALB2, PDS5B, POGZ, POLL,
POLN, PPP4C, PSMD14, RAD50, RAD51, RAD51AP1, RAD51B, RAD51C, RAD51D, RAD52, RAD54B, RAD54L, RBBP8, RECQL, RECQL4, RECQL5, REV3L, RFWD3, RHNO1, RMI1, RMI2, RNF138, RNF169, RPA1, RPA2,
RPA3, RPA4, SAMHD1, SEM1, SFPQ, SFR1, SLF1, SLF2, SLX1A, SLX4, SMC5, SMC6, SPIDR, SWI5, SWSAP1, TONSL, TOP3A, TOPBP1, UBE2N, UHRF1, WDR48, WRN, XRCC2, XRCC3, XRCC5,
XRCC6, YY1, ZFYVE26, ZGRF1, ZMYND8, ZSWIM7
